Set: Tuberculosis
Species: Homo sapiens
Database: Harmonizome dataset DISEASES Text-mining Gene-Disease Association Evidence Scores 2025
Description: A primary bacterial infectious disease that is located_in lungs, located_in lymph nodes, located_in pericardium, located_in brain, located_in pleura or located_in gastrointestinal tract, has_material_basis_in Mycobacterium tuberculosis, which is transmitted_by droplets released into the air when an infected person coughs or sneezes. (Human Disease Ontology, DOID_399)
Set type: disease
Association: gene-disease associations from automated text-mining of biomedical literature
Measurement: association by text-mining

Genes (1992):
IFNG CD4 INHA TNF CRP CD8A IL10 IL6 ALB ESX1 IL1B IL2 PDE6B IL17A TLR2 IL4 ADA ZNF740 SLC11A1 HSPD1 GPT TLR4 CXCL10 IL1A NAT2
CXCL8 CSF2 ACE TMSB10 IL5 IL18 IL13 TGFB1 CCL2 IFNA1 FCGR3A FCGR3B TLR9 MYD88 PRTN3 IL22 PITPNM1 IFNB1 CD209 CAMP TLR1 INS CD86 FOXP3 CCL4
CCR5 CCL3 STAT1 IL12RB1 CYP3A4 NOD2 ITGAX GNLY CD80 CCL5 PRF1 IL15 CLEC4E TLR7 ACE2 ITGAM CD69 CD19 MPO TLR3 GPT2 SP110 CCR7 IFNGR1 CXCL9
CEACAM5 CD40 CLEC7A IL7 PTPRC CSF3 PPIG SELL CD28 NFKB1 CXCR3 F2 CD1B CD68 ELF3 CD40LG CD1D REEP5 CD27 TLR6 LTF TLR8 POMC CD1C TBX21
CASP1 CD274 CTLA4 NCAM1 ATP12A ATP4A STAT3 GZMB CYP2B6 CYP27B1 HLA-DRB1 CD163 HLA-B IRGM AKT1 FCGR1A IL17F MTOR CD38 PXDN PXDNL IL7R GAPDH MMP9 NOS2
NLRP3 CYP2E1 JAK1 TLR5 IL1R1 IFNA2 IL9 LAMP1 F3 EDNRB TYK2 TIRAP PKN2 ICAM1 MRC1 ITIH4 NELFCD JUN HLA-A TNFRSF1A BCL2 GBP5 IFNGR2 ERVW-1 PTH
CXCL1 PIK3CG CARD9 IRF3 CYBB ACTB PIK3CD C3 PIK3CA PIK3CB ACR CD44 CD1E PTGS2 ARG1 CCR2 MBL2 HP CCRL2 LTA CCR6 ITGAE DEFB4A CSF1 IFNAR1
B2M JAK2 IDO1 SERPINA1 TNFRSF8 ICAM3 TP53 LTA4H GC CASP3 CXCL11 KLRG1 CD1A ENO2 CXCR5 PDCD1 CCL11 CD34 CYP2C9 EGFR CD5 CLEC6A IFNA17 ERV3-1 IL12RB2
AFP MUC1 ERVFRD-1 DDN IL2RA FCGR2A HAMP IRF7 HSPE1 ISG15 NR1I2 BATF2 FN1 SYK FASLG IL33 TBP IL1RN CGAS IL23R CYP2C19 IRF1 KLRB1 MMP1 IL3
TBL1X REN FUT4 IFNA4 ITGA4 FCGR2B EDNRA SLCO1B1 TLR10 CXCR4 NOD1 IFNA13 ELANE IRAK1 IFNA21 IFNA5 AIM2 IFNA10 IFNA16 IFNA8 IFNA14 IFNA6 IFNA7 IRF8 JAK3
HIF1A SAA1 MOG IFIH1 CXCL2 ALK CCL20 HAVCR2 MMP8 TBK1 PPARG NFKBIA TRAF6 CXCL13 IL17RA TNFRSF1B CYP24A1 STAT6 LEP CKM MME PRPH2 CKB HSPA4 CKMT2
CKMT1B HLA-DQA1 CYP2D6 AVP CTSS TUB CD276 DHFR SFTPD TMPRSS2 TFRC HLA-DQB1 KIT CD83 FGD1 CORO1A P2RX7 GATA3 SCARB1 SOCS3 HMOX1 GZMA GBP1 SDC1 BCL6
TTR VCAM1 CYP51A1 IL23A CASP8 FAS ANXA5 ATG5 CD36 GSTM1 SCARB2 PTPRB STAT4 ATG16L1 NPPB RAB5A HLA-C CREM TNFSF13B MAF SAA2 CD79A MYC STAT2 CD2
MAPK3 LCN2 LAG3 MMP3 CYCS DPP4 CX3CR1 CYP1A2 CYP2A6 CISH NLRC4 CFTR B3GAT1 ORM1 ORM2 IL4R CCL8 SRC IDO2 MAOA ESCO1 SPP1 CR2 BECN1 EPO
DHFR2 TREM1 MAOB NRL KRT19 CD207 TIMP1 SOCS1 RORC PECAM1 ICOS ITGB2 UGT1A4 ESCO2 IL10RA IL6R CCL7 LY75-CD302 LY75 UGT1A6 DEFB4B KRT7 DNAH8 KLRK1 RPSA
IRAK4 AGT LY96 ITGAL RAG1 KLK3 TOLLIP PIK3C3 GPX3 SPI1 SFTPA2 TNFSF11 ERBB2 IL32 LARS1 HLA-E REL CHIT1 CCL1 EGF GPX7 CTSB ABCB1 CYP2R1 UGT1A1
GPX2 NCR1 CCL19 CXCR6 GPX8 IFIT1 GPX5 GPX6 PDCD1LG2 CCL22 STAT5B DUSP3 CXCR2 PIK3C2A HMGB1 EIF2AK2 DHX9 UGT1A8 UGT1A10 IGF1 G6PD AOC3 CXCL5 MX1 FURIN
TRIM21 GLIS3 DEFB103A CCL17 OAS1 APOE ARG2 IFNAR2 HSP90AA1 NCF1 UGT1A7 MB EEA1 MIF ESR1 ENTPD1 NKX2-1 ALOX5 CTSG PRL KCNH2 IRF4 CTSD CALB2 ACOD1
STAT5A SELE FCER1G P4HB IL27RA LGALS9 SERPINC1 CALCOCO2 SPN PLG IFIT3 H6PD IL18R1 TPMT IL26 CLEC4D MMP2 SLC35A2 CALM3 MAVS CP BCR TNFRSF10A RIPK2 CIITA
ASAP1 PDE4A RELA HLA-DQA2 BAX NKRF NCF2 C4A LCK GBP2 CTNNB1 IFITM3 CEACAM8 CYP3A5 HSP90AB1 CLPB ACKR2 MMP12 GRPEL1 RPS12 CD7 CD63 IFIT2 IL3RA SIRT1
AHR CCR1 SLC26A3 CFP CD52 SFTPA1 CALML3 MAGEH1 MAP1LC3B CXCL12 TG PTX3 NAPSA CALML5 FGF2 SPPL2A BTNL2 CALML6 CALML4 GSDMD NR2E3 ULK1 PAX5 KLRC1 FCN2
BCHE A2M TNFRSF25 KRT5 ARRB1 ENG IRF9 CES3 TSLP ELN CDH1 IL11 UGT2B7 MARCO MYOM2 SOX3 BTN3A1 DEFB1 MAPK14 BTK IRF5 SIGLEC1 CX3CL1 SELP SST
TNFSF10 FOS CD33 BTN1A1 MAPK8 H2BC21 CEBPB TNFRSF4 CREB1 WT1 ATG12 PTPN22 KLRD1 LARS2 HMGCR ABL1 IL37 HLA-DPA1 APOA1 ADAM17 MAPK1 CASP9 RIPK1 NLRP1 ZAP70
PIM2 CYP2C8 MEFV IKBKG CXCR1 HLA-DPB1 CTRB2 S100A9 KRAS CTRB1 BTN2A1 APP MMP7 THBD IFNL1 HDAC9 AADAC KLRC2 CCL18 RIPK3 CTSL NCF4 BTN3A2 LOC102723407 GBP4
LTB BTN3A3 CLPX CD81 NFE2L2 RSAD2 BRAF ADIPOQ OXSM LMLN TNFRSF9 SLCO6A1 RAD51 SERPINE1 CHUK PLAT LGALS9C FCN1 NT5E SQSTM1 SLAMF1 CD3E LGALS3 BTNL3 CCL21
IFI44L FPR1 ATG7 CD244 FGD3 CCR3 TMEM37 BTNL9 LGALS9B BTN2A2 FGF7 IKBKB PRDX5 CSF1R VWF MBP RETNLB APOL1 CD74 OXT CYP27A1 DHODH IL10RB ADA2 PACRG
CLYBL IL2RG GSR ERMAP GCG AGER IL19 OAS2 TPO HPRT1 XDH MCL1 C4B FADD SERPING1 FCGRT SLC2A1 KRT20 BTNL8 PF4 S100A12 ABCG2 S100A8 LBP SDHD
CLPP DHX58 TGM2 ATP5F1E TNFSF8 CCR9 AMH GRP IL24 MUC5B OAS3 BPI PLP1 PYCARD IL2RB CCND1 TNFAIP3 EOMES CALR IFI44 NOTCH1 BDNF LOX TNFSF15 TYROBP
USP18 GNRH1 IFNL3 HLA-G MLKL H3-3B PPARA IL16 MMUT SYP MADCAM1 ACHE CYBA MGAM KLF2 LAMP2 FOXO3 BCL2L1 PTEN NCR3 TXN RAG2 UGT1A9 CD9 H3-4
H3C13 C5AR1 MX2 PTPRA IFI16 CTRL CBS MASP2 H3-5 CTSK NAALADL1 BCL10 GOLPH3 BST2 H3C12 SIRPA CLEC4M GATA2 DRAM2 GAN ANPEP HLA-DRA TIGIT ACTA1 TNNI3
TRAF3 FGF9 IL27 TIMP2 FGF4 LGI1 KNG1 SLC11A2 GABARAPL1 PGLYRP1 ALPI NR3C1 ALPP IL21R FGF5 FGF16 NCR2 C1QB IRAK3 MAP1A CD22 CD99 IL1R2 SI IRAK2
FGF17 PTGER4 CXCL16 THY1 PPBP FGF10 FGF20 FGF22 VIM RD3 FGF18 IL31 PRDM1 GABARAPL2 STING1 CLEC4A CYP1A1 FGF6 FGF3 CCK ISYNA1 KDR PAQR7 RETN TICAM1
FGF8 P3H3 TFEB DEFA1B SCGB1A1 PDPN KCNN3 APCS TNFRSF18 IFNL2 CST3 PTPN11 NAT1 DNTT MUC5AC ALDH7A1 NR1I3 KLK4 HSD17B8 ANXA1 PIGR ENPEP CD247 BTLA THPO
CES1 RELB ACKR1 CLEC4C GPX4 PKM FPR2 TYR ALPG IFNE OASL CDX2 SLPI ARAF GOT2 HBD PNMA2 CD200 ZNF410 IFITM1 ITK DCLK3 IL17RC RRAD UGT1A3
KEAP1 PRKN TPI1 GSK3B AMPH OSM ADCY10 MALT1 PRKACB CCL27 NGF FCAR TGFA PRKACG GAD2 SP140 PRKACA ARRB2 FOLH1 TNFSF4 ALPL IL18BP LYZ CD99L2 OPRM1
FSTL1 PADI4 MPPE1 ROS1 PTHLH RNASE3 CLEC9A CR1 EDN1 SAA4 TAC1 FLT3LG EPCAM CRH CDC42 UGT2B15 POTEF SFTPC ATAD1 YME1L1 PTGS1 CXCL3 ATM PGR IL15RA
GZMK SLC10A1 APOB MYH14 DUSP1 SERPINA3 MICB CDKN2A MMP10 MPST UGT2B4 SIGIRR HLA-DRB5 PAEP AMY2A HSPA5 CCL24 KIR3DL1 DRAM1 CHI3L1 RPE65 TRIM5 CD55 GATB KCNA3
SLCO2A1 CNTNAP2 IKBKE ALOX15 UGT1A5 PPIF IL12B BATF FGF23 CCL23 RAC2 CD70 CTSA ATG3 GUSB ITGB1 CCL3L1 CD47 FOXO1 SH2D3A CHGA SAA2-SAA4 RAB33A TRADD UGT2B10
DLAT PSMB8 UGT2A3 TSPO UGT2B17 ABCA1 SMAD3 LYN SNRNP70 NQO1 TJP1 S1PR1 UGT2B11 MSLN IMPDH2 UGT2A2 HPX NOS3 AMY1B IL17C AIRE PSMB9 UNC13D STMN1 SLC25A18
UVRAG RUBCN UGT2B28 MAPT GP2 ADGRL3 CYP2C18 CD24 SFTPB PTBP1 OCLN BIN1 UNC93B1 CD53 CHIA PTS SOD2 SH2D3C HLA-DMA INPP5D SHC2 ANKRD22 ABCC2 XIAP MMP13
RAB20 HEBP2 SH2D1A ITGA2B GPKOW TTC23L HGF KIR2DL1 PARP1 SNCA CTSZ DICER1 AMY2B LGALS8 CCL13 CTSC XPR1 TREM2 TMEM11 RNASEL CA2 BGLAP IRF2 ACO1 TOR1A
FGD4 ABCB11 CNOT11 STX11 ANXA8 GLB1 MAP2K1 TRAT1 IL22RA1 H2AC20 CD248 LTBR DUOX1 IL36RN SP100 FCN3 FTH1 SLC40A1 GFAP CCDC6 IFI6 TCHH SLC4A1 PLAU PTGES
TAB2 XCR1 LDHC CES2 NBR1 IL25 ACKR4 H2AC18 B3GAT2 HBB SSB CFH PCSK5 RHOA HPGDS LILRB1 ESR2 CD160 RAB27A ENO1 LOC102723996 GBP6 PTPN1 SERPIND1 AARS1
TICAM2 TNFRSF13C PTGDR2 CARD8 POLK ADRB2 ACER3 ATG14 ERAP1 PTBP2 SLAMF8 MCAT VAPB MAPK13 ATF3 CD48 LRRK2 PGM1 TAPBP DROSHA IFNK NFKB2 MERTK ITGA1 ATP7A
CHD7 VKORC1 BCL2L11 THBS1 MPEG1 CD3D CFLAR OSTF1 PPIA RPS6KB1 APOH UBE2L6 WAS CDR2 IL36R BSG AMBP GHRL PTAFR MASP1 IL33R GNG8 IL5RA CASP4 FLT3
OGA CFB APOBEC3G C3AR1 MAP3K5 DUOX2 SMAD2 AZU1 KIR2DL3 CD46 GALP C1QA CD58 MSR1 C1S FABP2 XCL1 AAK1 HAO1 RRM1 LDHA C1R HSPB3 IFI35 HSPA1B
CSF3R PLIN2 HDAC7 IL18RAP EP300 LDLR IL6ST TNFRSF11B LAMB3 IL1RAP OLR1 VWA1 PLCG2 BACE1 PI3 TNFRSF14 ID3 IFI27 NR4A1 IL13RA1 RORA DPYSL5 TIA1 NR1H4 MCEMP1
TNFRSF10B RNASE7 GTPBP1 STXBP2 CCR10 MAP3K8 NUDT15 GLS2 EEF1A1 INSR BMP2 IDH1 OCA2 EID1 CDK2 RBM8A GPR183 VTN NR3C2 ZBTB16 CSN2 ANGPT2 NR0B2 VDAC1 HFE
FECH JCHAIN NRP1 CTAG1B PLA2G4A CLEC12A TMC6 MAPK12 FLG BRCA1 CEBPA FLG2 TGFB2 CD300C CEACAM1 HSP90B1 SCARF1 MAP1LC3A GSN NFATC1 EZH2 CYP19A1 MAP3K7 C5 SMPD1
CD226 PRPF40A CLEC5A FDPS IDH2 AIF1 AGFG1 GCLC EREG MDM2 BIRC5 DUSP14 ICOSLG SLCO1B3 LRBA TMED7-TICAM2 SLC22A8 TRPV1 EIF2AK3 PCNA CLU GLUL FUT2 CEL TSG101
HABP2 KRTAP1-3 PDGFRB MAPK11 F7 PRKCA LIF PPARGC1A UCHL1 PSEN2 HDAC2 NPPA BNIP3L TBX1 METAP1 TNFRSF11A SLCO1A2 CAV1 SDHA SLC6A20 DEFA1 CD200R1 GLS MAP1B MAP1S
NR2C2 LILRB4 RNASE2 BATF3 HCK AGBL2 DOCK8 MT1E UBAC1 FGF13 NAIP XBP1 CSF2RB NFKBIZ KRT18 TNFSF12 PRSS57 MPG ASPG RAB11A NLRP12 ATG13 SLC2A4 HDAC1 TERT
RUNX1 LRP2 NAMPT S100B PPP1CA WARS1 TAB3 CCN2 LAP3 PLA2G2A GFM1 PRNP SERPINF2 PANX1 PRKG1 CANX HBEGF TOX GSDMA PSMD5 COL18A1 RET CYP7A1 SELPLG SOD1
APAF1 NOX4 NUTF2 AICDA TCF3 GABARAP CH25H AGTR2 ATP5IF1 CCL25 PAQR8 CRYZ DIABLO ERN1 SEC61A1 NPC2 PDLIM7 MAF1 TYRP1 SEC14L1 RAB14 SLC39A8 KITLG AGTR1 P2RY14
GSTP1 CD6 CCL4L2 CCL26 CASP5 OPTN BACH2 PFKM SPHK1 ATF6 DUSP16 VIP DEFA3 MAPK9 LTB4R NKG7 SLC30A8 SIRT2 GYPA LILRB2 VAV1 LRP1 CD59 NTSR1 SMURF1
TGFB3 GAST C1QC ACO2 PTPN2 TRAF1 NLRX1 CCR8 CASP7 MAGEA3 CDK4 IGF1R EFS CORO7-PAM16 AREG HSPA8 CEP290 PF4V1 MVK STUB1 DOCK11 WNT5A A1BG LVRN CYBC1
PCED1B FCER2 ADAMTS13 CA6 PRB1 TIMD4 SCAI ATG4B HSPB1 CRX MARS1 ETV7 S100A7 FMO2 AKR1B1 CD177 TCF7 DPP10 NUCB1 L3MBTL3 HERC5 SRSF6 PSAP HCAR2 PTPRN
RB1CC1 PFKL SCIN MAP2K3 KLF4 DNASE1 FYN MTR EGR1 DGAT1 H1-5 FTL TNFSF9 PNP ALDH18A1 TMSB15A LDHAL6A SAMHD1 NGFR EIF2AK4 VPS33B HSPA1A STX6 TRH HTRA1
PDGFRA VAMP5 FYB1 SLC38A3 NPY NCOR2 AGO2 KAT2B MARS2 PLA2R1 CA4 NTRK1 GZMH TF HAVCR1 RTP4 RAB24 PCSK9 SLC30A10 FLT1 TGFBR2 DCD MRAP MMP14 DHCR7
RBP3 MTHFR PLCG1 ABCB4 R3HCC1L MC3R ITGB3 TSC2 LDHAL6B PEPD RUNX2 FOSB PSMA7 SOCS2 CSF2RA TK2 RASA1 KLK15 ABCG1 BCL3 IGLL1 CASR TXNIP IL4I1 IREB2
MRRF CD5L STK11 PTK2 EXOSC10 IL31RA CPN1 PON1 PPP3R1 HNF4A GGT1 ANO1 CDH17 FGA DNMT1 LCP2 PLAUR PANK1 CADM1 TOR1B NFAT5 ALAD CD84 BHLHE40 PDF
LAT CMA1 IL38 CD82 BIRC3 NF1 PCSK1N LPL TNFRSF13B POR PINK1 SP1 EEF2 FBL ACRV1 DUSP5 SREBF1 TNFAIP6 PPARD ANXA11 PLB1 SLC47A1 LACC1 CXCL6 TANK
AR MET ERAP2 FCRL4 LMNA RGN IFNLR1 MS4A1 HDAC6 TIMP3 IL17B CDKN1A ANGPT1 ZNFX1 DEFA4 GGPS1 PITRM1 SMAD4 ABCC4 GDF15 PRSS2 ANO9 SDHC COL1A2 GZMM
MYB SP3 ADM PRDX6 IL22RA2 ITGA2 PROCR GALK1 TECR APOC3 TRIM25 FES XAF1 RAB8B SLC34A2 SDR39U1 ELAVL1 MFN2 H1-1 HLA-F IGF2 NLRC3 ZNF341 DPP6 CACNA2D3
RHEB MAFK FOLR2 PDE5A NFE2 CYP1B1 CDK2AP1 NLRC5 EPRS1 SERPINB2 ISG20 DUT SNAI1 SLC5A2 GATA1 LILRA6 EPX MGARP REG3G HSPB2 CD8B JAG1 CKAP2 PGK1 AXL
ATG101 MMP25 ACP5 PRKCD CREBBP SHH SHPK LILRA2 CLDN1 PPIB KAT2A PTGER3 TTN RCVRN TCF15 RXRA ITLN1 CD2BP2 CLDN7 AHCY AGMO PDGFB NPM1 ZC3H12A RAD51B
TIMP4 IL34 NLRP6 ADAM10 LPO LY86 ZPBP CST4 LIPF PCSK7 SERPINB1 SERPINA6 IRGC PHGDH FCER1A CACNA1E TRAFD1 SYCP3 IARS2 NRAS DBT ATG10 DCSTAMP BRCA2 DDX41
FGFR1 RPTOR FOLR1 FNTB GRB2 TEK IFIT1B VEGFC PPA1 NOX1 POSTN ADK CD93 IL17RB DNASE2B ALOX5AP SPHK2 CD3G LGALS4 CA1 CDH5 F9 IL36G SEPTIN4 LRRC25
KLK12 TRIM22 PMVK PNLIP OXA1L PLA2G15 HDAC3 DSG3 TXNDC9 PIWIL1 TRPA1 RAB32 LALBA DNAJB1 NEFL GH1 DTYMK C9 MUC2 SIGLEC14 COMT DHPS NFS1 PLIN1 SERPINA4
DES DEFB110 CDK1 SLC2A3 PPAN-P2RY11 NLRP4 FYRD1 CD79B TJAP1 EPAS1 BEX3 TAB1 ATIC ZNF77 VCAN H1-0 ETS1 CD101 CHGB SIGLEC5 OGT GYPC GCLM PIK3R4 XPO1
RO60 TPK1 LCP1 TCHP ITPA ADAR CCL15 BAG2 TMPRSS15 INSM2 RUNX3 P2RX1 ACAN PGM3 MPL SAG SLC1A5 ACSL1 P2RY11 ENTPD2 HTN3 STAG1 TSPAN16 IDI2 SMAD7
FGB TRAF5 DUSP12 PGLYRP2 ANXA2 PIWIL4 DYNLT1 RPS6KB2 CUBN PTGDR PIK3R1 VIPR1 VAMP8 GBP3 PTGER1 KDM6B F5 MAP1LC3C DSG1 CXCL17 ULK2 PTMA DNMT3A BRSK2 LEPR
CCDC122 NPC1 ADAM9 ETF1 TGFBR1 RGMA GRIN2B POU2AF1 SLC22A4 PAX8 PDIA3 P2RX3 PFN1 NLRP7 ICAM2 CD14 POLA1 SOX2 CLEC10A RACK1 EPHA2 MUC4 PPP1R14A RBP4 PRKCB
VEGFD EIF2S1 LILRB3 IER3 COL1A1 GBP7 PFN4 CFL1 HLA-DMB EEF1A2 SPARC POU5F1 ADORA2A MS4A2 EML4 FIP1L1 ID2 NECTIN1 PFN3 COLEC11 ADORA3 ALAS1 CXCL14 FAM13A TET2
CD180 PDXK TXNRD3 ODC1 ERCC6 LEF1 PSME1 GLP1R MAFB MMP28 PMEL TRIM45 IRS1 RAB10 ADGRE2 BCL2A1 PFKFB3 TFPI IAPP ITPR1 S100A4 PLEK PTPN6 TAX1BP1 ALOX12
KRT8 STAB1 ALDH2 RPL13A MSN TARS1 MMP24 FABP4 DDX3X PC CARD11 TARS3 SIRT3 VIL1 PSMB10 TFF3 TGDS WNT6 GDNF PARP9 SERPINH1 CS RFXANK TNFRSF21 BANF1
ITGAV IL21 NFATC2 HARS2 MMP11 FDX1 SLC6A4 NUCLEOLIN ZIC4 TRMU MUC16 RARA IFIT5 ACSL4 ZNF224 FDFT1 WIPI2 INTS13 H4C6 TSHR GRIN2C CA3 UBLCP1 TP63 HK2
BMP7 EXOSC1 ORAI1 KIR2DL4 MRC2 MNDA GP5 IKZF1 SULT1C4 SHBG IARS1 ASXL1 SIGLEC15 ITGB7 HTR1A ECE1 HCST TNFSF13 MRPL58 DOCK2 DRD2 PRKDC TK1 PRDX1 PPM1A
TXNRD1 SLC7A1 HERC6 SARM1 PIKFYVE CTSW DGCR8 TUBB CDH2 PLK4 RAB4A NOS1 GPI DCN C8A DST SPTLC3 SIRT6 CIDEB NOTCH4 MSTN GLRX KCNJ11 SPTLC1 SDHB
CEBPD MICA SH2B3 CD72 EZR ALCAM TNFRSF17 CYB5A PSTPIP2 TNIP1 CSK BIRC2 CA9 DKK1 CDIPT TREML2 JUND
